Organism: Saccharomyces cerevisiae S288C
Source: Gene Ontology annotations
Aspect: biological process
Evidence codes: IMP mutant phenotype

Genes annotated directly (2):
- ERV1 (flavin-linked sulfhydryl oxidase): involved in, IMP PMID:15989955
- MIA40 (Mia40p): involved in, IMP (has input MIX23) PMID:32826315

GO term: protein import into the intermembrane space via the disulfide relay system
The import of small cysteine-containing proteins from the cytosol across the outer mitochondrial membrane via the TOM complex driven by oxidative folding.
Identifier: GO:0160203
Synonyms: MIA pathway; mitochondrial disulfide relay system; mitochondrial intermembrane space assembly pathway
Parent terms: is a protein import into mitochondrial intermembrane space
